# fucose:proton symporter activity

Organism: Candida albicans SC5314
Source: Gene Ontology annotations
Aspect: molecular function
Evidence codes: ISS sequence or structural similarity

Enables the transfer of a solute or solutes from one side of a membrane to the other according to the reaction: fucose(out) + H+(out) = fucose(in) + H+(in).

Genes annotated directly (1):
- CAALFM_C209280CA (uncharacterized protein): enables, ISS PMID:19055746

Identifier: GO:0015535
Synonyms: fucose:hydrogen symporter activity
Parent terms: is a hexose:proton symporter activity; is a fucose transmembrane transporter activity
